DB6(WBbt:0004841)
Caenorhabditis elegans, WormEnrichr library Anatomic Associations WormBase 2018

Set type: genes associated with an anatomical structure

Genes (9):
ace-2, cfi-1, cho-1, crim-1, dbl-1, efn-2, unc-129, unc-17, vab-7
